TFAP2C (transcription factor AP-2 gamma)
Homo sapiens, ChEA3 tissue library, brain

Content: genes co-expressed with the factor in samples of this tissue

Co-expressed genes (300):
PTBP2, DMRTA2, SYNE2, ARRDC3, NR2E1, LHX2, ANXA8, RPL31P15, OCLN, SLC5A1, TRA2A, SCUBE3, RGR, MIDEAS, MARCKSL1P2, TRIB1, TOB1, SNTN, FOXG1, PHIP, BCL11A, STX8P1, TRIM59, SOX11, CABP4,
GLYATL1, ARID2, TLK1, CNOT9, THUMPD1, MMS22L, UGT2A1, GGT6, RP11-113D6.10, STRN3, PPP6R3, POU2F3, EMX2, AP004289.1, LIX1, MIER1, COLEC11, PDK1, WTAP, CASP2, ARX, CTD-2554C21.2, HMGA2, SET, RPL7,
BCLAF1, AP002962.1, ZNF433, CDON, TMPRSS11B, CRYGD, HNRNPH1, NXNL2, SOX9, AGO1, ANP32E, NECTIN4, INSR, PTGIR, RP11-646I6.3, CKS2, HSP90AA1, PAX6, RPS2P45, CREB5, AL365202.1, PAN3, MAP1B, AKAP13, TGFBR1,
MGAT4EP, G6PC1, SRSF6, TNFRSF9, IYD, ZNF98, LINC02898, MOCOS, NDST4, PDE6A, EAF1, ANXA8L1, SIGLEC10, C1orf56, H3-3B, PRDM14, STON2, ALG10B, RP11-307A17.2, KLRK1, GALR1, ZNF286A, ALPK1, ZNF844, ZC3H11D,
PARP15, AMBN, RP11-749H20.3, HSP90AB1, CNOT7, ACSM2A, ZNF626, EFCAB3, RP11-673C5.1, SRSF10, CTCFL, CLEC4E, F2RL3, SAR1A, CCDC150, FANCD2, CTC-359D24.3, LDHC, PCMTD1, DACH1, AKR1B15, GLI3, EXPH5, MCOLN3, KCNE4,
DMRT3, LYL1, CYSLTR2, PLIN5, MIR1915HG, OLA1P3, ARID4B, TP53, LRRC10, KIF23, KLRD1, TECRL, RP11-732A19.1, SHQ1, CFAP69, RP11-568K15.1, MTPAP, PABPC1P11, SKA2, H4C15, ZNF835, CEACAM1, DELEC1, SCART1, BARD1,
GSTO2, TMEM236, LYSMD1, EYA3, TMEM154, TMLHE, RP1-76C18.1, LCLAT1, ADH4, EEF1A1P6, RP11-490K7.4, LHFPL5, RP1-296G17.3, ZNF662, DGKZP1, NOSTRIN, ZNF22, POGLUT1, APELA, SLFN12L, IKZF3, ZNF518B, CTD-2192J16.17, ASPM, ANKLE1,
RAB11FIP2, PRRG4, FAM117B, IGKV2D-38, RAB17, RP11-136I13.2, HSPA8P13, PCDHA4, GS1-383H3.6, OR1J1, IL31, THOC2, GIN1, CLK1, MRPL42, SACK1F, GCSAML, KCNK6, FZD8, CTC-250P20.1, ZNF665, ARL17B, MDM4, MCTP2, BAG4,
NUSAP1, BSND, NIBAN3, CSPG4P12, ZNF233, RGPD5, AMD1P4, NEUROG2, PDCD4, KIF20B, CENPC, ZBTB10, RAD51AP1, HBP1, SSR1, ZC3H4, RP11-460G11.2, PINLYP, NCMAP, CHORDC1, RANBP17, TPH2, FANCB, HSD17B7, RP11-368J21.3,
CIROZ, CTD-2014N11.2, ZDHHC13, KLHL28, INSL6, CCN5, AC126544.4, KIF14, CTD-2343P13.1, CENPF, NUP160, RAD52, ANAPC15, EFCAB5, ETNK1, FOXL2NB, RP11-286N22.8, XDH, TOGARAM2, RP11-12P19.2, PTP4A1P4, EIF4E, DUSP10, SPATA6L, PGGT1B,
MEFV, CEP95, ITGB3BP, HSP90AB7P, CTC-311G1.2, IGFL2, SACK1E, GLYATL1P2, CRACR2A, RP11-453N18.1, RP11-455G16.1, SLC7A9, LRRC37A14P, RP11-10O17.1, NHSL1, DPYSL2, RP11-402K9.1, SLCO5A1, ARHGAP11B, THRAP3, MIS18BP1, VNN3P, CA5B, BNIP3L, QNG1,
LBR, ASB4, SHISAL2A, CASP14, CLN5, RAB33B, ZNF615, BTBD19, EOMES, TEX35, TNFAIP8, EPHA1, SINHCAF, LDHAL6CP, BUB1, LRTM1, HSD17B2, TMPRSS4, RP1-3E10.2, CAPZA1, DENND2C, GYG2P1, RDH16, ZNF660, RIN2
